Organism: Homo sapiens
Source: MSigDB 2026.2.Hs, GO biological process

Members (6):
- NKX2-5 (NK2 homeobox 5)
- ID2 (inhibitor of DNA binding 2)
- HOPX (HOP homeobox)
- DSG2 (desmoglein 2)
- IRX3 (iroquois homeobox 3)
- TBX5 (T-box transcription factor 5)

Gene list: GOBP_HIS_PURKINJE_SYSTEM_DEVELOPMENT
His-Purkinje system development
Exact source: GO:0003164
